# fetal adenoma

Organism: Homo sapiens
Source: Harmonizome dataset DISEASES Text-mining Gene-Disease Association Evidence Scores
Set type: disease
Association: gene-disease associations from automated text-mining of biomedical literature
Measurement: association by text-mining

Genes (14):
TG, NR4A3, NR4A1, CALCA, NKX2-1, PCNA, LGALS3, ACTB, TPO, ACTG1, KRAS, KRT20, HRAS, CD5
